# negative regulation of Rho guanyl-nucleotide exchange factor activity

Organism: Gallus gallus
Source: Gene Ontology annotations
Aspect: biological process
Evidence codes: ISS sequence or structural similarity

Any process that stops, prevents or reduces the frequency, rate or extent of Rho guanyl-nucleotide exchange factor activity.

Genes annotated directly (1):
- RIPOR2 (RHO family interacting cell polarization regulator 2): involved in, ISS

Identifier: GO:2001107
Synonyms: negative regulation of Rho guanine nucleotide exchange factor; negative regulation of RhoGEF
Parent terms: is a negative regulation of guanyl-nucleotide exchange factor activity
